Organism: Homo sapiens
Source: GenCC gene-disease validity submissions

Genes (1):
- OFD1 (OFD1 centriole and centriolar satellite protein): definitive (x-linked, ClinGen) PMID:16311594 PMID:16397067

Disease: OFD1-related ciliopathy
Identifier: MONDO:1040039
